Organism: Arabidopsis thaliana
Source: Gene Ontology annotations
Aspect: biological process
Evidence codes: IBA biological aspect of ancestor; IEA electronic annotation

Genes annotated directly (1):
- OVA9: involved in, IEA; IBA

GO term: glutaminyl-tRNA aminoacylation
The process of coupling glutamine to glutaminyl-tRNA, catalyzed by glutaminyl-tRNA synthetase. The glutaminyl-tRNA synthetase is a class-I synthetase. The activated amino acid is transferred to the 2'-OH group of a glutamine-accetping tRNA. The 2'-O-aminoacyl-tRNA will ultimately migrate to the 3' position via transesterification.
Identifier: GO:0006425
Parent terms: is a tRNA aminoacylation for protein translation
